PMC6461666-41598 2019 42445 MOESM2 ESM.xlsx-DYRK1A AbC2 IgG Rep1-Gene Symbol DYRK1A
Homo sapiens, Enrichr library Rummagene kinases

Study: PMC6461666
Set type: gene sets mined from supplementary tables of open-access papers
Resource: https://rummagene.com/

Genes (341):
AARSD1 AATF ACTB ACTBL2 ACTC1 ACTG1 AKAP13 ALB ALYREF ANAPC1 ANAPC16 ANAPC7 ASH2L ATAD3A ATAD3B ATAD3C ATP5F1A ATP5F1B ATP5F1C ATXN2L BAG2 BANF1 BCLAF1 CAD CALM1
CAMK2D CAMK2G CAMSAP1 CAPRIN1 CAPZA1 CAPZB CASC3 CAT CBX3 CCAR2 CCDC137 CDC16 CDC27 CDK5RAP2 CEP170 CEP350 CETN2 CFL1 CHTOP CKAP4 CLTC COL1A1 CPS1 CPSF1 CPSF2
CPSF3 CPSF4 CTTNBP2NL DCAF7 DDX1 DDX17 DDX21 DDX3X DDX41 DDX5 DHX15 DHX36 DHX9 DPYSL2 DPYSL3 DSP DYNLL1 DYRK1A EEF1A1 EEF1A1P5 EIF3A EIF3B EIF3C EIF3CL EIF3D
EIF3E EIF3G EIF3H EIF3I EIF3K EIF3L EIF4A3 EMD EPPK1 ERH EWSR1 FAM53C FARSA FBL FERMT2 FIP1L1 FLNA FMR1 FUS FXR1 GLCCI1 GPS2 H1-0 H1-1 H1-2
H1-4 H1-5 H2AC12 H2BC13 HERC2 HNRNPA2B1 HNRNPA3 HNRNPC HNRNPCL1 HNRNPCL2 HNRNPCL4 HNRNPDL HNRNPF HNRNPH1 HNRNPH2 HNRNPK HNRNPL HNRNPM HNRNPR HNRNPU HNRNPUL1 HNRNPUL2 HP1BP3 HSPA1A HSPA5
HSPA8 HSPA9 HSPB1 HSPD1 HUWE1 IGF2BP1 IGF2BP3 ILF2 ILF3 IMPDH2 KHDRBS1 KIF1C KIF7 KMT2D KNSTRN LARP1 LDHA LMNA LMO7 LUZP1 MAGED2 MAP1A MAP1B MAP7 MAP7D1
MATR3 MCM4 MCM6 MCM7 MPHOSPH8 MRM1 MYH10 MYH9 MYL12A MYL12B MYO1C NCOA6 NCOR1 NES NOL10 NONO NPM1 NSUN2 NUCLEOLIN NUFIP2 OTUD4 PABPC1 PABPC3 PABPC4 PALM2AKAP2
PCBP1 PCM1 PCNT PGAM5 PHF6 PLEC PML PNMA2 PNN POLDIP3 PPHLN1 PRC1 PRDX1 PRPF19 PRRC2A PRRC2B PTGES3L-AARSD1 RAD18 RALY RAN RBM10 RBM14 RBM14-RBM4 RBM6 RBMX
RCN2 REPIN1 RIF1 RNF169 RNPS1 RPL10A RPL11 RPL12 RPL13 RPL13A RPL14 RPL15 RPL17 RPL18 RPL18A RPL19 RPL21 RPL22 RPL23 RPL23A RPL24 RPL26 RPL26L1 RPL27 RPL27A
RPL28 RPL29 RPL3 RPL30 RPL31 RPL32 RPL34 RPL35A RPL36 RPL36A RPL37A RPL37AP8 RPL4 RPL5 RPL6 RPL7 RPL7A RPL8 RPLP0 RPLP0P6 RPLP1 RPLP2 RPS11 RPS13 RPS14
RPS15 RPS15A RPS16 RPS17 RPS18 RPS19 RPS2 RPS23 RPS24 RPS25 RPS27 RPS27A RPS27L RPS29 RPS3 RPS3A RPS4X RPS5 RPS6 RPS7 RPS8 RPS9 RRBP1 RTCB RTRAF
RUVBL2 SACK1G SAFB2 SAP18 SCRIB SEC13 SEC16A SEC31A SETD5 SF3B1 SFPQ SHKBP1 SLC25A3 SLC25A5 SNRPD3 SON SPAG5 SPEN SRRM2 SRSF10 SRSF3 SRSF7 SUGP2 SYNCRIP TAF15
TASOR TBC1D2 TBL1X TBL1XR1 TBL1Y TCOF1 TFG THRAP3 TONSL TOP1 TOP2A TPM1 TPM4 TRA2B TRIM21 TRIP12 TTK TUBA1C TUBA4A TUBB TUBB4A TUBB4B TUBB6 TUFM TUSC1
VIM WAPL WDR33 WDR47 WDR5 WTAP XRCC5 XRCC6 YBX1 YBX3 YLPM1 YWHAE YWHAQ YWHAZ ZCCHC9 ZNF503
